VPS72
Homo sapiens, miEAA, NPInter mature

microRNAs (13):
hsa-miR-1283 hsa-miR-1294 hsa-miR-147a hsa-miR-1537-3p hsa-miR-221-3p hsa-miR-30b-3p hsa-miR-340-3p hsa-miR-345-5p hsa-miR-4257 hsa-miR-4265 hsa-miR-520f-3p hsa-miR-615-3p hsa-miR-644a
